Organism: Drosophila melanogaster
Source: FlyEnrichr library GO Biological Process 2018
Set type: genes annotated to a Gene Ontology biological process

Genes (19):
w, mal, cn, v, bw, z, rb, p, g, or, cd, ca, st, Rab32, car, kar, lt, dor, cm

Set: ommochrome metabolic process (GO:0046152)
